Organism: Gallus gallus
Source: Gene Ontology annotations
Aspect: biological process
Evidence codes: IEA electronic annotation

Genes annotated directly (1):
- NFE2L2 (nuclear factor, erythroid 2 like 2): involved in, IEA

GO term: proteasomal ubiquitin-independent protein catabolic process
The chemical reactions and pathways resulting in the breakdown of a protein or peptide by hydrolysis of its peptide bonds that is mediated by the proteasome but do not involve ubiquitin.
Identifier: GO:0010499
Parent terms: is a proteasomal protein catabolic process
